# RNA catabolic process

Organism: Gallus gallus
Source: Gene Ontology annotations
Aspect: biological process
Evidence codes: IBA biological aspect of ancestor; IEA electronic annotation; ISS sequence or structural similarity

The chemical reactions and pathways resulting in the breakdown of RNA, ribonucleic acid, one of the two main type of nucleic acid, consisting of a long, unbranched macromolecule formed from ribonucleotides joined in 3',5'-phosphodiester linkage.

Genes annotated directly (5):
- DBR1 (debranching RNA lariats 1): involved in, IBA
- RNASEH2B (ribonuclease H2 subunit B): involved in, IBA; IEA
- RNASET2 (ribonuclease T2): involved in, IBA; IEA
- SKIV2L2 (Ski2 like RNA helicase 2): involved in, IEA; IBA
- SUPV3L1 (Suv3 like RNA helicase): involved in, IEA; ISS

Genes annotated directly: involved in, IEA (16):
EXOSC8, DIS3, SIDT2, PAPD5, PNPT1, DIS3L, EXOSC1, TMEM223, TTC37, PAPD7, EXOSC5, EXOSC2, EXOSC3, EXOSC10, PARN, EXOSC6

Further genes annotated to more specific terms (109):
SSB, N4BP2, SWT1, CNOT4, SMG7, XRN2, ZCCHC11, DIS3L2, DCP1A, ZFP36L2, ZPR1, LIN28A, INTS9, MRTO4, ERN2, INTS1, RNASEH1, CNOT10, VWA9, DDX5, TRNT1, PAN2, DHX34, ZCCHC7, INTS15,
PPP2CA, NSUN4, PNLDC1, AGO4, THRAP3, NOCT, POP1, METTL16, EDC4, INTS7, ATM, RBX1, SMG5, LOC422214, SAMD4A, PABPN1L, LIN28B, CTIF, UPF2, PATL1, AGO3, C1QBP, CNOT9, SMG6, PNRC1,
INTS4, DCP2, SMG1, PPP2CB, PAN3, PAPD4, FEN1, GDPD1, EDC3, PNRC2, REXO2, ANGEL2, MTPAP, ZCCHC6, INTS3, PDE12, UPF1, INTS2, PELO, UPF3B, NUDT12, BICC1, INTS6, AGO1, TESK1,
WDR61, INTS11, MYEF2, DNA2, RIOK3, WDR82, RIDA, RC3H2, DCP1B, ZC3H12A, HNRNPM, CNOT8, DCPS, UPF3A, XRN1, ELOB, LSM1, RNPS1, INTS10, INTS5, LSM4, RNF10, NCBP1, YTHDF2, CNOT7,
INTS12, RC3H1, PATL2, ZC3H4, MAGOH, CNOT1, SKIV2L, CSDE1, NBAS

Identifier: GO:0006401
Synonyms: RNA breakdown; RNA catabolism; RNA degradation
Parent terms: is a RNA metabolic process; is a nucleic acid catabolic process
Child terms with annotated genes: RNA fragment catabolic process (1); mitochondrial RNA catabolic process (6); mRNA catabolic process (89); miRNA catabolic process (8); rRNA catabolic process (9); snRNA catabolic process (2); sno(s)RNA catabolic process (2); tRNA decay (7); DNA replication, removal of RNA primer (3); polyadenylation-dependent RNA catabolic process (2); RNA surveillance (35); CUT catabolic process (5); lncRNA catabolic process (2); pre-mRNA catabolic process (1)
